Organism: Homo sapiens
Source: Enrichr library Rummagene signatures
Set type: gene sets mined from supplementary tables of open-access papers
Resource: https://rummagene.com/

Labelled up (391):
AADAC ABCB9 ABCC9 ACTBL2 ADAM10 ADAM19 ADAMTS1 ADAMTS12 ADAMTS15 ADAMTS2 ADAMTS8 ADGRB2 ADGRL2 ADORA2B AIF1L AKNA AKT3 ALCAM ANKRD2 ANKRD34B ANO2 ANO3 AP3M1 AR ARHGAP28
ARHGAP33 ASF1B ATF2 ATP10A ATP1A3 ATP1B1 AXIN2 B4GALT5 B4GALT6 BAIAP2L1 BBX BLM CACNA1D CACNA1G CACNA2D1 CADM1 CALU CAMTA1 CAV1 CBR1 CBX1 CCDC80 CCL24 CCN2 CCND1
CCNE2 CCP110 CDH10 CDH2 CEP97 CHRNA3 CHRNA9 CHST3 CHST4 CLIC4 CLSPN CMKLR2 COL18A1 COL4A1 COL4A4 CPNE4 CRACDL CRYAB CSPG5 CXADR CYFIP2 CYP4F11 CYP4F12 CYP4F2 CYTL1
CYYR1 DDOST DENND2A DENND5B DENND6A DESI2 DEUP1 DGKA DGKK DHTKD1 DIXDC1 DKK3 DNAH6 DNAJC1 DNAJC3 DNMT3A DNMT3B DPYSL3 DPYSL5 DRP2 E2F7 EBF1 EBI3 ECE1 EFCAB14
EFR3B EML4 EMP2 ENTPD4 EPHA10 EPPK1 ERLEC1 EXPH5 F2R F3 FAT1 FBLN5 FBN1 FBN2 FGFR2 FHL2 FLRT2 FNDC3A FNDC3B FRMPD4 FSTL1 FZD6 GALC GASK1B GJA1
GJB3 GLI2 GNAI1 GNAO1 GNG12 GOLIM4 GOLT1B GORASP2 GPER1 GPNMB GPR137C GPR158 GPR27 GPRIN3 GPX8 GSG1 HAP1 HEXB HKDC1 HSDL1 HSPA13 HTRA3 HYOU1 IGSF3 IKZF1
IL1RAP IL7R INKA2 IP6K3 IQSEC1 ITGA6 ITGB2 ITGBL1 ITM2B ITPRID1 JAZF1 KANK1 KCNB1 KCNH7 KCNIP1 KCNK1 KCTD16 KDM6A KIF24 KIF5B KLF5 KLHL4 KRT75 LAMA2 LAMP1
LAMP3 LBH LCLAT1 LCOR LGR4 LGR5 LIFR LIMCH1 LIMS1 LLGL2 LMBRD2 LONRF2 LRRN1 LRRN2 LSM14A LTBP1 MAP2 MAP3K8 MAPRE1 MATN2 MBD5 MCAM MCF2L MED13 MED28
MEIS1 MET MEX3C MFAP3 MFAP3L MLC1 MMP10 MN1 MOB3B MVB12B MYBL1 MYCL MYCLP1 MYH14 MYOM3 MYPN NACC2 NCAM1 NDST1 NECTIN3 NEGR1 NEK7 NES NLRP10 NMNAT2
NPFFR2 NR2F1 NRAS NRCAM NRG1 NTN1 NUAK2 NUCB2 NUCKS1 NUDT21 NUP210 NUP50 NXN NXPH2 OLFM2 OLFML2A OSBP2 OSTM1 P2RX7 PABPC4L PADI3 PADI4 PANK3 PANX2 PARD6B
PCDH7 PCSK5 PDE2A PDGFRA PDGFRL PDIA4 PDPN PEAR1 PHLDB1 PIEZO2 PIK3C2G PITPNM3 PKIA PLCB1 PLK2 PLXDC2 PLXNB3 POFUT1 POGLUT3 POLA2 PON2 POU3F3 PPP2CB PRKACB PRNP
PTCHD4 PTPN3 PTPRN PTPRU PURB RAB11FIP1 RAB15 RAPGEF5 RCN1 RDX REEP1 RHNO1 RIMKLA RIMS2 RIMS4 RNF157 RNF24 RPA1 RTL9 S1PR3 SANBR SCARA3 SCARB2 SCN4B SDC2
SEC16B SEC23A SEC24A SEL1L SEMA3G SFXN2 SGCD SH3RF3 SHLD2 SLC16A12 SLC47A1 SLC47A2 SLC7A5 SLCO2A1 SLITRK4 SMC1A SNAP25 SNAPC1 SNN SORT1 SOX2 SPOCK1 SPP1 SPRED1 SRGAP3
ST3GAL5 STT3A STX6 STYX SULF2 SYNJ2BP SYT17 SYT2 TAFA5 TCF4 TEAD1 TENM2 TENM3 TFEC TGFBR1 THBS1 TLK1 TM7SF3 TMCC1 TMED5 TMEM254 TMEM45A TMEM63B TMEM63C TMEM64
TMTC3 TMX1 TMX3 TNFAIP6 TNNC1 TNNT2 TNRC6A TOMM20 TPM4 TPST1 TRHDE TRIL TSPAN1 TSPAN11 TUB UNC80 VLDLR VSTM4 WDR62 WWTR1 XKR5 XPC ZBTB10 ZBTB20 ZCCHC2
ZFP36L2 ZHX1 ZHX2 ZNF117 ZNF365 ZNF490 ZNF532 ZNF595 ZNF708 ZNF716 ZNF718 ZNF726 ZNF728 ZNF732 ZNF770 ZNF90

Set: PMC7048395-elife-53375-supp8.xlsx-201901 ListC3 4 UpZ2 withRPKM-Table S8- Genes Up-Regulated Upon H2A Z 2 Depletion In U2OS Cells
Study: PMC7048395
